Organism: Homo sapiens
Source: Alliance of Genome Resources disease annotations
Evidence codes: IAGP association of genotype and phenotype

Associated genes (1):
- KIF5A (kinesin family member 5A): implicated, IAGP

Disease: amyotrophic lateral sclerosis type 25
An amyotrophic lateral sclerosis that is characterized by rapidly progressive muscle weakness and death due to respiratory failure and that has material basis in heterozygous mutation in the KIF5A gene on chromosome 12q13. ALS25 may have a lower median age at onset (46.5 years) and longer median survival (10 years) than that found in epidemiologic studies (62.5 years and 20 to 30 months, respectively).
Identifier: DOID:0081379
Synonyms: ALS25; amyotrophic lateral sclerosis 25; KIF5A-related amyotrophic lateral sclerosis
Parent terms: is a autosomal dominant disease; is a amyotrophic lateral sclerosis
